microRNA set: Highly expressed in Fibroblast aortic adventitial
Species: Mus musculus
Database: miEAA, Cellular miRNAome Highly expressed mature

microRNAs (12):
mmu-let-7c-5p, mmu-let-7f-5p, mmu-miR-100-5p, mmu-miR-10a-5p, mmu-miR-125b-5p, mmu-miR-127-3p, mmu-miR-143-3p, mmu-miR-181a-5p, mmu-miR-21a-5p, mmu-miR-22-3p, mmu-miR-26a-5p, mmu-miR-27a-3p
